Organism: Homo sapiens
Source: miEAA, GO Annotations indirect mature

microRNAs (251):
hsa-miR-132-3p, hsa-miR-367-5p, hsa-miR-5187-3p, hsa-miR-558, hsa-miR-454-3p, hsa-miR-486-3p, hsa-miR-125a-3p, hsa-miR-1267, hsa-miR-4466, hsa-miR-3689b-3p, hsa-miR-26b-5p, hsa-miR-6822-3p, hsa-miR-5091, hsa-miR-887-5p, hsa-miR-6501-3p, hsa-miR-6512-5p, hsa-miR-4537, hsa-miR-30a-3p, hsa-miR-877-3p, hsa-miR-383-3p, hsa-miR-4506, hsa-miR-9-5p, hsa-miR-6881-3p, hsa-miR-6743-5p, hsa-miR-17-5p,
hsa-miR-151a-5p, hsa-miR-218-5p, hsa-miR-155-5p, hsa-miR-219b-3p, hsa-miR-92a-3p, hsa-miR-5003-5p, hsa-miR-429, hsa-miR-30d-3p, hsa-miR-196a-5p, hsa-miR-519d-3p, hsa-miR-3674, hsa-miR-513a-3p, hsa-miR-4703-5p, hsa-miR-130a-3p, hsa-miR-6809-5p, hsa-miR-4728-5p, hsa-miR-324-5p, hsa-miR-5196-3p, hsa-miR-4693-3p, hsa-miR-760, hsa-miR-1276, hsa-miR-30e-3p, hsa-miR-6133, hsa-miR-7106-5p, hsa-miR-1228-3p,
hsa-miR-548l, hsa-miR-650, hsa-miR-2467-3p, hsa-miR-149-3p, hsa-miR-1321, hsa-miR-4744, hsa-miR-200c-3p, hsa-miR-3942-5p, hsa-miR-449b-5p, hsa-miR-302b-3p, hsa-miR-143-3p, hsa-miR-3689c, hsa-miR-6086, hsa-miR-377-5p, hsa-miR-373-3p, hsa-miR-4423-3p, hsa-miR-548v, hsa-miR-101-3p, hsa-miR-520a-3p, hsa-miR-6127, hsa-miR-3910, hsa-miR-20a-5p, hsa-miR-6863, hsa-miR-5008-5p, hsa-miR-542-3p,
hsa-miR-3133, hsa-miR-3140-5p, hsa-miR-4688, hsa-miR-4305, hsa-miR-4770, hsa-miR-16-2-3p, hsa-miR-4708-5p, hsa-miR-4284, hsa-miR-1273h-5p, hsa-miR-7977, hsa-miR-130b-3p, hsa-miR-548an, hsa-miR-4766-5p, hsa-miR-1-3p, hsa-miR-4793-5p, hsa-miR-221-3p, hsa-miR-6513-5p, hsa-miR-6779-5p, hsa-miR-3689a-3p, hsa-miR-548f-5p, hsa-miR-30c-5p, hsa-miR-520c-3p, hsa-miR-423-5p, hsa-miR-195-3p, hsa-miR-24-3p,
hsa-miR-548aj-5p, hsa-miR-33b-5p, hsa-miR-20b-5p, hsa-miR-449a, hsa-miR-1236-5p, hsa-miR-302a-3p, hsa-miR-138-1-3p, hsa-miR-3175, hsa-miR-3122, hsa-miR-323b-3p, hsa-miR-1250-3p, hsa-miR-1247-3p, hsa-miR-548u, hsa-miR-1910-3p, hsa-miR-3064-3p, hsa-miR-520e-3p, hsa-miR-520h, hsa-miR-4756-5p, hsa-miR-4786-5p, hsa-miR-93-5p, hsa-miR-4510, hsa-miR-5739, hsa-miR-6736-5p, hsa-miR-4311, hsa-miR-6886-3p,
hsa-miR-548g-5p, hsa-miR-302d-3p, hsa-miR-570-3p, hsa-miR-6502-3p, hsa-miR-519a-3p, hsa-miR-125b-5p, hsa-miR-4739, hsa-miR-6859-5p, hsa-miR-372-3p, hsa-miR-6516-5p, hsa-miR-513b-5p, hsa-miR-520d-3p, hsa-miR-526b-3p, hsa-miR-4652-3p, hsa-miR-20a-3p, hsa-miR-6511a-5p, hsa-miR-4257, hsa-miR-4715-3p, hsa-miR-1468-3p, hsa-miR-361-5p, hsa-let-7a-5p, hsa-miR-3913-5p, hsa-let-7f-5p, hsa-miR-15b-5p, hsa-miR-1262,
hsa-miR-1236-3p, hsa-miR-30c-1-3p, hsa-miR-3916, hsa-miR-4295, hsa-miR-34a-5p, hsa-miR-513c-3p, hsa-miR-652-3p, hsa-miR-106a-5p, hsa-miR-6780a-5p, hsa-miR-6892-3p, hsa-miR-4317, hsa-miR-675-5p, hsa-miR-4704-5p, hsa-miR-3942-3p, hsa-miR-324-3p, hsa-miR-106b-5p, hsa-miR-6883-5p, hsa-miR-8063, hsa-miR-186-5p, hsa-miR-4765, hsa-miR-455-3p, hsa-miR-6499-3p, hsa-miR-4708-3p, hsa-miR-615-3p, hsa-miR-33a-5p,
hsa-miR-4668-3p, hsa-miR-6129, hsa-miR-1827, hsa-miR-34c-5p, hsa-miR-3125, hsa-miR-6082, hsa-miR-8057, hsa-miR-320b, hsa-miR-299-5p, hsa-miR-6799-5p, hsa-miR-3606-3p, hsa-miR-3184-5p, hsa-miR-124-3p, hsa-miR-6785-5p, hsa-miR-4722-5p, hsa-miR-18a-3p, hsa-miR-3612, hsa-miR-302f, hsa-miR-30a-5p, hsa-miR-4709-3p, hsa-miR-744-5p, hsa-miR-642a-5p, hsa-miR-302e, hsa-miR-4701-3p, hsa-miR-548x-5p,
hsa-miR-302c-3p, hsa-miR-19a-3p, hsa-miR-544a, hsa-miR-339-3p, hsa-miR-6130, hsa-miR-4768-3p, hsa-miR-520g-3p, hsa-miR-3178, hsa-miR-128-3p, hsa-miR-6825-3p, hsa-miR-331-3p, hsa-miR-651-3p, hsa-miR-4764-3p, hsa-miR-16-5p, hsa-miR-6827-5p, hsa-miR-19b-3p, hsa-miR-4523, hsa-miR-4778-5p, hsa-miR-301b-3p, hsa-miR-342-3p, hsa-miR-374b-5p, hsa-miR-548e-5p, hsa-miR-3160-3p, hsa-miR-30c-2-3p, hsa-miR-3613-3p,
hsa-miR-3200-3p, hsa-miR-583, hsa-miR-4530, hsa-miR-520b-3p, hsa-miR-301a-3p, hsa-miR-181a-5p, hsa-miR-548aw, hsa-miR-2276-5p, hsa-miR-3666, hsa-miR-320a-3p, hsa-miR-629-3p, hsa-miR-193b-3p, hsa-miR-6788-5p, hsa-miR-4487, hsa-miR-6873-5p, hsa-miR-200b-3p, hsa-miR-503-5p, hsa-miR-6851-3p, hsa-miR-6740-5p, hsa-miR-6088, hsa-miR-7161-5p, hsa-miR-450a-1-3p, hsa-miR-4797-5p, hsa-miR-30b-3p, hsa-miR-519b-3p,
hsa-miR-519c-3p

microRNA set: proton-transporting ATPase activity, rotational mechanism (GO:0046961)
